Curated Gene Ontology annotations of one organism
Evidence codes: EXP inferred from experiment; HDA high-throughput direct assay; IC inferred by curator; IDA direct assay; IEP expression pattern; IPI physical interaction; ISS sequence or structural similarity; TAS traceable author statement

antimicrobial peptide secretion (biological process, GO:0002776)
- ASCEC-4 (Cecropin-P4): involved in, IDA PMID:15850460
- ASCEC-2 (Cecropin-P2): involved in, IDA PMID:15850460
- ASCEC-3 (Cecropin-P3): involved in, IDA PMID:15850460
- ASCEC-1 (Cecropin-P1): involved in, IDA in interaction with taxon 1280 PMID:12737319; involved in, IDA in interaction with taxon 637912 PMID:15850460; involved in, IDA in interaction with taxon 562 PMID:2512577

cellular oxidant detoxification (biological process, GO:0098869)
- GST1 (Glutathione S-transferase 1): involved in, IDA PMID:8183318

defense response to bacterium (biological process, GO:0042742)
- ASCEC-4: involved in, IEP in interaction with taxon 637912 PMID:15850460
- ASCEC-2: involved in, IEP in interaction with taxon 637912 PMID:15850460
- ASCEC-3: involved in, IEP in interaction with taxon 637912 PMID:15850460
- ASCEC-1: involved in, IDA in interaction with taxon 1404 PMID:2512577; involved in, IDA in interaction with taxon 562 PMID:2512577; involved in, IDA in interaction with taxon 1280 PMID:12737319

mRNA methylguanosine-cap decapping (biological process, GO:0110156)
- D3K0N9 (m7GpppX diphosphatase): involved in, IDA PMID:26049109

mitochondrial electron transport, succinate to ubiquinone (biological process, GO:0006121)
- SDHB (Succinate dehydrogenase [ubiquinone] iron-sulfur subunit, mitochondrial): involved in, IC PMID:22577165
- SDHC (Succinate dehydrogenase [ubiquinone] cytochrome b large subunit, mitochondrial): involved in, IC PMID:22577165

nuclear-transcribed mRNA catabolic process, deadenylation-dependent decay (biological process, GO:0000288)
- D3K0N9: involved in, TAS PMID:22985415

response to heat (biological process, GO:0009408)
- D3K0N9: involved in, ISS

response to oxidative stress (biological process, GO:0006979)
- Q9NL98 (Peroxiredoxin): involved in, IDA PMID:10704594

2 iron, 2 sulfur cluster binding (molecular function, GO:0051537)
- SDHB: enables, IDA PMID:22577165

3 iron, 4 sulfur cluster binding (molecular function, GO:0051538)
- SDHB: enables, IDA PMID:22577165

4 iron, 4 sulfur cluster binding (molecular function, GO:0051539)
- SDHB: enables, IDA PMID:22577165

5'-(N(7)-methyl 5'-triphosphoguanosine)-[mRNA] diphosphatase activity (molecular function, GO:0140932)
- D3K0N9: enables, ISS; enables, IDA PMID:26049109

RNA 7-methylguanosine cap binding (molecular function, GO:0000340)
- D3K0N9: enables, IDA PMID:22985415; enables, ISS

antioxidant activity (molecular function, GO:0016209)
- Q9NL98: enables, IDA PMID:10704594

cytochrome-c oxidase activity (molecular function, GO:0004129)
- COI (Cytochrome c oxidase subunit 1): enables, ISS
- COIII (Cytochrome c oxidase subunit 3): enables, ISS
- COII (Cytochrome c oxidase subunit 2): enables, ISS

flavin adenine dinucleotide binding (molecular function, GO:0050660)
- SDHA1 (Succinate dehydrogenase [rhodoquinone] flavoprotein subunit 1, mitochondrial): enables, IDA PMID:22577165

glutathione peroxidase activity (molecular function, GO:0004602)
- GST1: enables, IDA PMID:8183318

glutathione transferase activity (molecular function, GO:0004364)
- GST1: enables, IDA PMID:8183318

heme binding (molecular function, GO:0020037)
- SDHD1 (Succinate dehydrogenase [ubiquinone] cytochrome b small subunit 1, mitochondrial): enables, ISS; enables, IDA PMID:22577165
- SDHC: enables, IDA PMID:22577165

identical protein binding (molecular function, GO:0042802)
- P27440 (Major sperm protein isoform beta): enables, IPI with UniProtKB:P27440 PMID:18385381

malate dehydrogenase (decarboxylating) (NAD+) activity (molecular function, GO:0004471)
- P27443 (NAD-dependent malic enzyme, mitochondrial): enables, EXP PMID:10441149; enables, EXP PMID:11009609

oxaloacetate decarboxylase activity (molecular function, GO:0008948)
- P27443: enables, ISS

peroxidase activity (molecular function, GO:0004601)
- Q9NL98: enables, IDA PMID:10704594

protein binding (molecular function, GO:0005515)
- SDHB: enables, IPI with UniProtKB:P92506, UniProtKB:P92507, UniProtKB:Q33862 PMID:22577165
- P19399 (Carboxypeptidase A inhibitor): enables, IPI with UniProtKB:P15085 PMID:19179285
- SDHD1: enables, IPI with UniProtKB:O44074, UniProtKB:P92506, UniProtKB:Q33862 PMID:22577165
- SDHA1: enables, IPI with UniProtKB:O44074, UniProtKB:P92506, UniProtKB:P92507 PMID:22577165
- SDHC: enables, IPI with UniProtKB:O44074, UniProtKB:P92507, UniProtKB:Q33862 PMID:22577165

succinate dehydrogenase (quinone) activity (molecular function, GO:0008177)
- SDHA1: enables, IDA PMID:7739664

thioredoxin peroxidase activity (molecular function, GO:0008379)
- Q9NL98: enables, IDA PMID:10704594

thioredoxin-dependent peroxiredoxin activity (molecular function, GO:0140824)
- Q9NL98: enables, ISS

ubiquinone binding (molecular function, GO:0048039)
- SDHD1: enables, ISS

brush border (cellular component, GO:0005903)
- GST1: located in, IDA PMID:9182731

cytoplasm (cellular component, GO:0005737)
- GST1: located in, IDA PMID:9182731

extracellular matrix (cellular component, GO:0031012)
- F1KQQ4 (Collagen IV NC1 domain-containing protein): colocalizes with, HDA (part of heart left ventricle) PMID:22261194

extracellular region (cellular component, GO:0005576)
- P07852 (Chymotrypsin/elastase isoinhibitors 2 to 5): located in, EXP PMID:6564898
- ASCEC-4: located in, ISS
- ASCEC-2: located in, ISS
- ASCEC-3: located in, ISS
- P07851 (Chymotrypsin/elastase isoinhibitor 1): located in, EXP PMID:6564898
- ASCEC-1: located in, IDA PMID:2512577

intermediate filament (cellular component, GO:0005882)
- P23731 (Intermediate filament protein B): part of, IDA PMID:2583097
- P23730 (Intermediate filament protein A): part of, IDA PMID:2583097

mitochondrial inner membrane (cellular component, GO:0005743)
- MT-CYB (Cytochrome b): located in, ISS
- SDHA2 (Succinate dehydrogenase [ubiquinone] flavoprotein subunit 2, mitochondrial): located in, EXP PMID:7822332; located in, EXP PMID:12742584; located in, EXP PMID:17933581
- COI: located in, ISS
- SDHB: located in, EXP PMID:2843227; located in, EXP PMID:22577165; located in, EXP PMID:8435436
- SDHD1: located in, ISS; located in, EXP PMID:7822332; located in, EXP PMID:2843227
- SDHD2 (Succinate dehydrogenase [ubiquinone] cytochrome b small subunit 2): located in, EXP PMID:17933581; located in, EXP PMID:8435436; located in, EXP PMID:12742584
- COIII: located in, ISS
- SDHA1: located in, EXP PMID:7822332; located in, EXP PMID:2843227; located in, EXP PMID:12742584
- SDHC: located in, EXP PMID:10743611; located in, EXP PMID:8435436; located in, EXP PMID:26198225
- COII: located in, ISS

mitochondrial matrix (cellular component, GO:0005759)
- P27443: located in, ISS

mitochondrial membrane (cellular component, GO:0031966)
- SDHB: located in, IDA PMID:22577165
- SDHD1: located in, IDA PMID:22577165
- SDHA1: located in, IDA PMID:22577165
- SDHC: located in, IDA PMID:22577165

mitochondrion (cellular component, GO:0005739)
- SDHA1: located in, IDA PMID:7739664

nucleus (cellular component, GO:0005634)
- D3K0N9: located in, ISS

peroxisomal matrix (cellular component, GO:0005782)
- CAT (Catalase): located in, ISS

respiratory chain complex II (succinate dehydrogenase) (cellular component, GO:0045273)
- SDHB: part of, IDA PMID:22577165
- SDHD1: part of, ISS; part of, IDA PMID:22577165
- SDHA1: part of, IDA PMID:22577165
- SDHC: part of, IDA PMID:22577165

Organism: Ascaris suum
